# GOMF_RNA_BINDING

Organism: Homo sapiens
Source: MSigDB 2026.2.Hs, GO molecular function

RNA binding

Members (1949):
A1CF, AARS1, AATF, ABCF1, ABT1, ACAA2, ACIN1, ACO1, ACTN1, ACTN4, ACTR8, ADAD1, ADAD2, ADAR, ADARB1, ADARB2, ADAT1, ADAT3, ADD1, ADK, AFF2, AGER, AGFG1, AGO1, AGO2,
AGO3, AGO4, AHNAK, AICDA, AIMP1, AKAP1, AKAP17A, AKAP8, AKAP8L, ALDH18A1, ALDH6A1, ALDOA, ALKBH1, ALKBH5, ALKBH8, ALYREF, ANG, ANGEL1, ANGEL2, ANKHD1, ANKRD17, ANP32A, ANXA11, ANXA2, ANXA7,
APEH, APEX1, API5, APOBEC1, APOBEC2, APOBEC3A, APOBEC3B, APOBEC3C, APOBEC3D, APOBEC3F, APOBEC3G, APOBEC3H, APTX, AQR, ARB2A, ARB2BP, ARC, ARCN1, ARF1, ARGLU1, ARHGEF1, ARID5A, ARL6IP4, ASCC1, ASCC3,
ASS1, ATP2A2, ATP5F1A, ATP5F1C, ATXN1, ATXN1L, ATXN2, ATXN2L, AUH, BAG4, BANP, BARD1, BAZ2A, BCCIP, BCDIN3D, BCLAF1, BICC1, BMS1, BOLL, BOP1, BRCA1, BRD3, BRIX1, BST2, BTF3,
BUD13, BUD23, BYSL, BZW1, C11orf68, C14orf93, C1D, C1orf35, C1orf52, C1QBP, C2orf15, C4BPA, C9orf78, CACTIN, CALR, CANX, CAPRIN1, CARHSP1, CARS1, CASC3, CASP7, CAST, CAVIN1, CBX4, CBX6,
CBX8, CCAR1, CCAR2, CCDC124, CCDC137, CCDC47, CCDC59, CCDC86, CCDC9, CCDC9B, CCNT1, CCNT2, CCT3, CCT4, CCT5, CCT6A, CDC40, CDC42EP4, CDC5L, CDH2, CDK11B, CDK13, CDK9, CDKN2A, CEBPZ,
CELF1, CELF2, CELF3, CELF4, CELF5, CELF6, CFAP20, CFAP65, CHCHD1, CHD2, CHD3, CHERP, CHLSN, CHTOP, CIRBP, CISD2, CKAP4, CLK3, CLNS1A, CLTC, CLUH, CMSS1, CNBP, CNOT1, CNOT4,
CNOT7, COA6, COIL, COL14A1, COPA, CORO1A, CPEB1, CPEB2, CPEB3, CPEB4, CPNE3, CPSF1, CPSF2, CPSF3, CPSF4, CPSF4L, CPSF6, CPSF7, CRKL, CRNKL1, CRYZ, CS, CSDC2, CSDE1, CSNK1E,
CSRP1, CSTB, CSTF1, CSTF2, CSTF2T, CSTF3, CTBP1, CTCF, CTIF, CTNNA1, CTU1, CTU2, CWC15, CWC22, DALRD3, DAP3, DARS1, DARS2, DAZ1, DAZ2, DAZ3, DAZ4, DAZAP1, DAZL, DBR1,
DCAF13, DCD, DCN, DCP1A, DCP1B, DCP2, DCPS, DDX1, DDX10, DDX11, DDX17, DDX18, DDX19A, DDX19B, DDX20, DDX21, DDX23, DDX24, DDX25, DDX27, DDX28, DDX31, DDX39A, DDX39B, DDX3X,
DDX3Y, DDX4, DDX41, DDX42, DDX43, DDX46, DDX47, DDX49, DDX5, DDX50, DDX51, DDX52, DDX53, DDX54, DDX55, DDX56, DDX59, DDX6, DDX60, DDX60L, DEK, DGCR8, DHFR, DHFR2, DHFRP1,
DHX15, DHX16, DHX29, DHX30, DHX32, DHX33, DHX34, DHX35, DHX36, DHX37, DHX38, DHX40, DHX57, DHX58, DHX8, DHX9, DIAPH1, DICER1, DIDO1, DIMT1, DIS3, DIS3L, DIS3L2, DKC1, DLX2,
DMGDH, DNA2, DNAJC17, DNAJC2, DNAJC21, DND1, DNM1, DNM3OS, DNMT1, DNMT3A, DNTTIP2, DPPA5, DQX1, DRG2, DROSHA, DSP, DUS2, DUS3L, DUSP11, DUSP14, DUT, DXO, DYNC1H1, DYNC1LI1, DZIP3,
EARS2, EBNA1BP2, ECHDC2, EDC3, EDF1, EEF1A1, EEF2, EEFSEC, EFTUD2, EIF1, EIF1AD, EIF1AX, EIF1AY, EIF1B, EIF2A, EIF2AK2, EIF2AK4, EIF2D, EIF2S1, EIF2S2, EIF2S3, EIF2S3B, EIF3A, EIF3B, EIF3C,
EIF3CL, EIF3D, EIF3E, EIF3G, EIF3H, EIF3I, EIF3K, EIF3L, EIF4A1, EIF4A2, EIF4A3, EIF4B, EIF4E, EIF4E1B, EIF4E2, EIF4E3, EIF4ENIF1, EIF4G1, EIF4G2, EIF4G3, EIF4H, EIF5, EIF5A, EIF5A2, EIF5AL1,
EIF5B, ELAC2, ELAPOR1, ELAVL1, ELAVL2, ELAVL3, ELAVL4, ELP1, ELP5, EMG1, ENDOU, ENDOV, ENO1, ENOX1, ENOX2, ENSG00000227733, EP300, EPPK1, EPRS1, ERAL1, ERH, ERI1, ERI3, ESF1, ESRP1,
ESRP2, ETF1, EWSR1, EXD1, EXOSC1, EXOSC10, EXOSC2, EXOSC3, EXOSC4, EXOSC5, EXOSC6, EXOSC7, EXOSC8, EXOSC9, EZH2, EZR, FAM120A, FAM120C, FAM133B, FAM32A, FAM50A, FARS2, FARSA, FARSB, FASN,
FASTK, FASTKD1, FASTKD2, FASTKD3, FASTKD4, FASTKD5, FAU, FBL, FBLL1, FBRSL1, FCF1, FDPS, FIP1L1, FKBP3, FKBP4, FLNA, FLNB, FLYWCH2, FMR1, FNDC3A, FNDC3B, FRG1, FSAF1, FSCN1, FTSJ3,
FUBP1, FUBP3, FUS, FXR1, FXR2, FYTTD1, G3BP1, G3BP2, GANAB, GAR1, GCN1, GDI2, GEMIN5, GEMIN6, GEMIN7, GFM1, GIGYF2, GLRX3, GNL2, GNL3, GNL3L, GOLGB1, GOT2, GPATCH1, GPATCH4,
GPATCH8, GPBP1, GPBP1L1, GPKOW, GRB2, GRN, GRSF1, GRWD1, GSPT1, GSPT2, GTF2E2, GTF2F1, GTF3A, GTPBP1, GTPBP10, GTPBP2, GTPBP4, GTPBP8, GTSF1, H1-0, H1-10, H1-2, H1-3, H1-4, H1-5,
H4C1, H4C11, H4C12, H4C13, H4C14, H4C15, H4C16, H4C2, H4C3, H4C4, H4C5, H4C6, H4C8, H4C9, HABP4, HADHB, HARS1, HARS2, HBP1, HDAC2, HDGF, HDLBP, HEATR1, HEATR6, HECA,
HELZ, HELZ2, HERC5, HEXIM1, HEXIM2, HLA-A, HLTF, HMGA1, HMGB1, HMGB2, HMGB3, HMGN2, HMGN5, HNRNPA0, HNRNPA1, HNRNPA1L2, HNRNPA1L3, HNRNPA2B1, HNRNPA3, HNRNPAB, HNRNPC, HNRNPCL1, HNRNPCL2, HNRNPCL3, HNRNPCL4,
HNRNPD, HNRNPDL, HNRNPF, HNRNPH1, HNRNPH2, HNRNPH3, HNRNPK, HNRNPL, HNRNPLL, HNRNPM, HNRNPR, HNRNPU, HNRNPUL1, HNRNPUL2, HOTTIP, HOXB6, HSD17B10, HSP90AA1, HSP90AB1, HSP90B1, HSPA1A, HSPA1B, HSPA8, HSPA9, HSPB1,
HSPD1, HSPE1, HTATSF1, HUWE1, HYDIN2, IARS1, IARS2, IBA57, IFI16, IFIH1, IFIT1, IFIT1B, IFIT2, IFIT3, IFIT5, IGF2BP1, IGF2BP2, IGF2BP3, IGHMBP2, ILF2, ILF3, IMMT, IMP3, IMP4, IPO5,
IREB2, ISG20, ISG20L2, ISY1, JAKMIP1, JMJD6, JRK, JUN, KARS1, KCTD12, KDM1A, KHDC1, KHDC1L, KHDC3L, KHDC4, KHDRBS1, KHDRBS2, KHDRBS3, KHNYN, KHSRP, KIF1C, KIN, KLF4, KMT2C, KNOP1,
KPNA2, KPNB1, KRI1, KRR1, KRT18, KTN1, KYAT3, L1TD1, LACTB2, LARP1, LARP1B, LARP4, LARP4B, LARP6, LARP7, LAS1L, LBR, LGALS1, LGALS3, LIN28A, LIN28B, LINC-ROR, LINC01145, LINC01783, LINC02591,
LINC03126, LLPH, LONP1, LRP1, LRPPRC, LRRC47, LRRC59, LRRFIP1, LSM1, LSM10, LSM11, LSM12, LSM14A, LSM14B, LSM2, LSM3, LSM4, LSM5, LSM6, LSM7, LSM8, LTA4H, LUC7L, LUC7L2, LUC7L3,
LYAR, MACF1, MAGOH, MAGOHB, MAK16, MANF, MAP3K20, MAP4, MAPRE1, MAPT, MARF1, MARK2, MATR3, MAZ, MBD2, MBNL1, MBNL2, MBNL3, MCAT, MCRIP2, MCRS1, MCTS1, MCTS2, MDH2, MDM2,
MECP2, MEPCE, METAP2, METTL1, METTL14, METTL16, METTL3, MEX3A, MEX3B, MEX3C, MEX3D, MFAP1, MIF4GD, MIR1-1, MIR100, MIR101-1, MIR103A1, MIR103B1, MIR105-1, MIR106A, MIR106B, MIR107, MIR10A, MIR10B, MIR1181,
MIR1207, MIR1224, MIR1246, MIR125A, MIR125B1, MIR126, MIR1260B, MIR127, MIR1271, MIR1277, MIR128-1, MIR129-1, MIR1298, MIR130A, MIR130B, MIR132, MIR133A1, MIR133B, MIR134, MIR135A1, MIR135B, MIR136, MIR137, MIR138-1, MIR139,
MIR140, MIR141, MIR142, MIR143, MIR144, MIR145, MIR146A, MIR146B, MIR147A, MIR148A, MIR148B, MIR149, MIR150, MIR151A, MIR152, MIR153-1, MIR154, MIR155, MIR15A, MIR15B, MIR16-1, MIR17, MIR181A2, MIR181B1, MIR181C,
MIR181D, MIR182, MIR183, MIR185, MIR186, MIR187, MIR188, MIR18A, MIR18B, MIR1908, MIR190B, MIR191, MIR192, MIR193A, MIR193B, MIR194-1, MIR195, MIR196A1, MIR199A1, MIR199B, MIR19A, MIR19B1, MIR200A, MIR200B, MIR200C,
MIR202, MIR203A, MIR204, MIR205, MIR206, MIR208A, MIR208B, MIR20A, MIR20B, MIR21, MIR210, MIR211, MIR212, MIR214, MIR215, MIR217, MIR218-1, MIR219A1, MIR22, MIR221, MIR222, MIR223, MIR224, MIR2355, MIR23A,
MIR24-1, MIR25, MIR26A1, MIR26B, MIR27A, MIR27B, MIR28, MIR296, MIR298, MIR299, MIR29A, MIR29B1, MIR29C, MIR301A, MIR301B, MIR302A, MIR302B, MIR302C, MIR302D, MIR302E, MIR30A, MIR30B, MIR30C1, MIR30C2, MIR30D,
MIR30E, MIR31, MIR3148, MIR3173, MIR32, MIR320A, MIR323A, MIR326, MIR328, MIR329-1, MIR330, MIR335, MIR337, MIR338, MIR339, MIR33A, MIR33B, MIR340, MIR342, MIR345, MIR346, MIR34A, MIR34B, MIR34C, MIR361,
MIR3619, MIR362, MIR363, MIR365A, MIR3661, MIR371A, MIR372, MIR373, MIR374A, MIR374B, MIR376C, MIR378A, MIR379, MIR383, MIR384, MIR3909, MIR409, MIR410, MIR411, MIR423, MIR424, MIR425, MIR4286, MIR429, MIR448,
MIR449A, MIR4516, MIR451A, MIR454, MIR455, MIR4632, MIR4686, MIR4691, MIR483, MIR485, MIR486-1, MIR487B, MIR488, MIR490, MIR491, MIR492, MIR493, MIR494, MIR495, MIR497, MIR498, MIR499A, MIR501, MIR503, MIR505,
MIR506, MIR508, MIR509-1, MIR511, MIR514A1, MIR515-1, MIR517A, MIR517C, MIR518A1, MIR518B, MIR518C, MIR519A1, MIR519B, MIR519D, MIR519E, MIR520A, MIR520B, MIR520C, MIR520D, MIR520E, MIR520H, MIR526A1, MIR543, MIR544A, MIR548C,
MIR548D1, MIR548P, MIR551A, MIR552, MIR5588, MIR562, MIR572, MIR573, MIR582, MIR588, MIR590, MIR607, MIR608, MIR6086, MIR613, MIR625, MIR638, MIR639, MIR640, MIR644A, MIR650, MIR654, MIR655, MIR657, MIR659,
MIR661, MIR663A, MIR665, MIR675, MIR708, MIR758, MIR767, MIR769, MIR873, MIR874, MIR876, MIR877, MIR885, MIR892B, MIR9-1, MIR920, MIR92A1, MIR92B, MIR93, MIR935, MIR939, MIR96, MIR98, MIR99A, MIR99B,
MIRLET7A1, MIRLET7B, MIRLET7C, MIRLET7E, MIRLET7F1, MIRLET7G, MIRLET7I, MKI67, MKRN1, MKRN2, MKRN3, MOV10, MOV10L1, MPHOSPH10, MRM1, MRM3, MRPL1, MRPL10, MRPL11, MRPL12, MRPL13, MRPL14, MRPL15, MRPL16, MRPL18,
MRPL2, MRPL20, MRPL21, MRPL22, MRPL23, MRPL24, MRPL27, MRPL28, MRPL3, MRPL32, MRPL37, MRPL39, MRPL4, MRPL40, MRPL41, MRPL42, MRPL43, MRPL44, MRPL45, MRPL54, MRPL9, MRPS11, MRPS12, MRPS14, MRPS15,
MRPS18A, MRPS18C, MRPS21, MRPS23, MRPS24, MRPS26, MRPS27, MRPS28, MRPS30, MRPS31, MRPS35, MRPS5, MRPS6, MRPS7, MRPS9, MRTO4, MSI1, MSI2, MSN, MT-TS1, MTCL1, MTDH, MTERF1, MTERF4, MTG2,
MTHFSD, MTIF2, MTO1, MTPAP, MTRES1, MTREX, MTRFR, MYBBP1A, MYEF2, MYH10, MYH4, MYH9, MYO18A, MYO5A, N4BP1, NAA15, NAA38, NABP1, NAF1, NANOS1, NANOS2, NANOS3, NAP1L1, NAP1L4, NAT10,
NBPF10, NCBP1, NCBP2, NCBP2L, NCBP3, NCOA5, NDUFV3, NEAT1, NELFCD, NELFE, NEMF, NFX1, NGDN, NGRN, NHP2, NICOL1, NIFK, NIP7, NKAP, NKRF, NLRP1, NLRP11, NMD3, NME1, NOA1,
NOC2L, NOC3L, NOC4L, NOCT, NOL10, NOL11, NOL12, NOL3, NOL4, NOL6, NOL7, NOL8, NOLC1, NOM1, NONO, NOP10, NOP14, NOP16, NOP2, NOP53, NOP56, NOP58, NOP9, NOSIP, NOVA1,
NOVA2, NPM1, NPM2, NPM3, NQO1, NR0B1, NSA2, NSRP1, NSUN2, NSUN4, NSUN5, NSUN6, NTPCR, NUCKS1, NUCLEOLIN, NUDT1, NUDT16, NUDT16L1, NUDT21, NUDT4, NUDT5, NUDT7, NUFIP1, NUFIP2, NUP42,
NUP98, NUSAP1, NVL, NXF1, NXF2, NXF2B, NXF3, NXF5, NYNRIN, OAS1, OAS2, OAS3, OASL, OIP5-AS1, OOEP, OTUD4, P4HB, PA2G4, PABPC1, PABPC1L, PABPC1L2A, PABPC1L2B, PABPC3, PABPC4, PABPC4L,
PABPC5, PABPN1, PABPN1L, PACERR, PAIP1, PAIP2, PAN3, PAPOLA, PAPOLB, PAPOLG, PARK7, PARN, PARP1, PARP12, PATL1, PATL2, PAX6, PCBP1, PCBP2, PCBP3, PCBP4, PCDH20, PCDHGA9, PCF11, PCID2,
PCSK9, PDAP1, PDCD11, PDIA3, PDIA4, PEBP1, PEF1, PEG10, PELP1, PES1, PFN1, PHF5A, PHF6, PIN4, PINX1, PIWIL1, PIWIL2, PIWIL3, PIWIL4, PKM, PKN2, PLEC, PNISR, PNLDC1, PNN,
PNO1, PNPT1, POLDIP3, POLR1G, POLR2A, POLR2B, POLRMT, POP1, POP4, POP5, POP7, POU1F1, POU5F1, PPAN, PPARGC1A, PPARGC1B, PPHLN1, PPIA, PPIB, PPIE, PPIG, PPIL4, PPME1, PPP1CC, PPP1R10,
PPP1R21, PPP1R8, PPP5C, PPRC1, PRDM14, PRDX1, PRKDC, PRKRA, PRKRIP1, PRMT1, PRP4K, PRPF3, PRPF31, PRPF38A, PRPF38B, PRPF39, PRPF4, PRPF40A, PRPF40B, PRPF6, PRPF8, PRR3, PRRC2A, PRRC2B, PRRC2C,
PSIP1, PSMA6, PSMC1, PSMD4, PSPC1, PSTK, PTBP1, PTBP2, PTBP3, PTCD1, PTCD2, PTCD3, PTENP1-AS, PTPN1, PTRH1, PUF60, PUM1, PUM2, PUM3, PURA, PURB, PURG, PUS1, PUS10, PUS3,
PUS7, PUS7L, PUSL1, PWP2, PYM1, QKI, R3HDM1, R3HDM2, RACK1, RAD21, RAD51AP1, RADX, RAE1, RALY, RALYL, RAMAC, RAMACL, RAN, RANGAP1, RARA, RARS1, RARS2, RAVER1, RAVER2, RBBP6,
RBBP7, RBFA, RBFOX1, RBFOX2, RBFOX3, RBM10, RBM11, RBM12, RBM12B, RBM14, RBM15, RBM15B, RBM17, RBM18, RBM19, RBM20, RBM22, RBM23, RBM24, RBM25, RBM26, RBM27, RBM28, RBM3, RBM33,
RBM34, RBM38, RBM39, RBM4, RBM41, RBM42, RBM43, RBM44, RBM45, RBM46, RBM47, RBM4B, RBM5, RBM6, RBM7, RBM8A, RBMS1, RBMS2, RBMS3, RBMX, RBMX2, RBMXL1, RBMXL2, RBMXL3, RBMY1A1,
RBMY1B, RBMY1D, RBMY1E, RBMY1F, RBMY1J, RBPMS, RBPMS2, RC3H1, RC3H2, RCAN3, RCC1L, RCC2, RDM1, RDX, REDIC1, REPIN1, REXO4, REXO5, RFTN1, RIDA, RIGI, RIMS1, RNASEH1, RNASEH2A, RNASEL,
RNASET2, RNF20, RNF40, RNGTT, RNMT, RNPC3, RNPS1, RO60, ROCK2, RP9, RPF1, RPF2, RPGR, RPL10, RPL10A, RPL11, RPL12, RPL13, RPL13A, RPL14, RPL15, RPL17, RPL18, RPL18A, RPL19,
RPL21, RPL22, RPL22L1, RPL23, RPL23A, RPL24, RPL26, RPL26L1, RPL27, RPL27A, RPL28, RPL29, RPL3, RPL30, RPL31, RPL32, RPL34, RPL35, RPL35A, RPL36, RPL36A, RPL37, RPL37A, RPL38, RPL39,
RPL3L, RPL4, RPL41, RPL5, RPL6, RPL7, RPL7A, RPL7L1, RPL8, RPL9, RPLP0, RPLP0P6, RPN1, RPP14, RPP21, RPP25, RPP25L, RPP30, RPP38, RPP40, RPS10, RPS10P5, RPS11, RPS12, RPS13,
RPS14, RPS15, RPS15A, RPS16, RPS17, RPS18, RPS19, RPS19BP1, RPS2, RPS20, RPS21, RPS23, RPS24, RPS25, RPS26, RPS27, RPS27A, RPS27L, RPS28, RPS3, RPS3A, RPS4X, RPS4Y1, RPS4Y2, RPS5,
RPS6, RPS7, RPS8, RPS9, RPSA, RPUSD1, RPUSD2, RPUSD3, RPUSD4, RRBP1, RRP1, RRP12, RRP1B, RRP36, RRP7A, RRP8, RRP9, RRS1, RSL1D1, RSRC2, RTCA, RTCB, RTF1, RTN4, RTRAF,
S100A16, S100A4, SAFB, SAFB2, SAMD4A, SAMD4B, SAMHD1, SAMSN1, SAP18, SARNP, SARS1, SARS2, SART1, SART3, SBDS, SCAF11, SCAF4, SCAF8, SCG3, SDE2, SEC23IP, SEC61B, SEC63, SECISBP2, SECISBP2L,
SELENOH, SEPSECS, SERBP1, SERPINH1, SETD1A, SETD1B, SETX, SF1, SF3A1, SF3A2, SF3A3, SF3B1, SF3B2, SF3B3, SF3B4, SF3B5, SF3B6, SFPQ, SFSWAP, SHFL, SHMT1, SIDT1, SIDT2, SIN3A, SIRT6,
SKIC2, SLBP, SLC16A3, SLC25A11, SLC25A5, SLC3A2, SLFN11, SLFN13, SLIRP, SLPI, SLTM, SLU7, SMAD1, SMAD5-AS1, SMARCA4, SMARCE1, SMC1A, SMG1, SMG5, SMG6, SMG7, SMN1, SMN2, SMNDC1, SND1,
SNHG28, SNIP1, SNRNP200, SNRNP35, SNRNP40, SNRNP70, SNRPA, SNRPA1, SNRPB, SNRPB2, SNRPC, SNRPD1, SNRPD2, SNRPD3, SNRPE, SNRPF, SNRPG, SNRPGP15, SNRPN, SNTB2, SNU13, SNUPN, SNW1, SOCS3, SON,
SORBS2, SOX2, SOX4, SOX9, SPATS2, SPATS2L, SPEN, SPOUT1, SPTBN1, SRA1, SRBD1, SREK1, SRF, SRFBP1, SRP14, SRP19, SRP54, SRP68, SRP72, SRP9, SRPK1, SRPK2, SRPRA, SRRM1, SRRM2,
SRRM3, SRRM4, SRRT, SRSF1, SRSF10, SRSF11, SRSF12, SRSF2, SRSF3, SRSF4, SRSF5, SRSF6, SRSF7, SRSF8, SRSF9, SSB, SSBP1, SSRP1, STAT3, STAU1, STAU2, STIP1, STRAP, STRBP, STXBP1,
SUB1, SUCLG1, SUGP1, SUGP2, SUGT1, SUMO1, SUMO2, SUPT16H, SUPT5H, SUPT6H, SUPV3L1, SURF6, SUZ12, SYF2, SYNCRIP, SYNE1, SYNJ1, SYNJ2, TACO1, TAF12-DT, TAF15, TARBP1, TARBP2, TARDBP, TASOR,
TBCA, TBL2, TBL3, TCERG1, TCF20, TCOF1, TCP1, TDRD10, TDRD3, TDRD7, TDRD9, TDRKH, TEFM, TENT4B, TENT5A, TEP1, TERT, TES, TEX13A, TEX13B, TEX13C, TEX13D, TEX19, TFAM, TFB1M,
TFB2M, TFRC, THG1L, THOC2, THRAP3, THUMPD1, THUMPD2, THUMPD3, TIA1, TIAL1, TLR3, TLR7, TLR8, TLR9, TMSB4X, TNPO1, TNRC6A, TNRC6B, TNRC6C, TNS1, TOE1, TOP1, TOP2A, TOP3B, TP53,
TPD52L2, TPR, TPT1, TRA2A, TRA2B, TRIM25, TRIM28, TRIM32, TRIM56, TRIM71, TRIP6, TRIR, TRMT1, TRMT10A, TRMT10B, TRMT10C, TRMT1L, TRMT2A, TRMT6, TRMT9B, TRNAU1AP, TRNT1, TRUB1, TRUB2, TSFM,
TSLIG3A, TSLIG3B, TSN, TSNAX, TSR1, TST, TUBA1B, TUBB4B, TUFM, TUSC8, TUT1, TUT4, TUT7, TWF2, TXN, TYMS, TYW5, U2AF1, U2AF1L4, U2AF2, U2SURP, UBA1, UBAP2, UBAP2L, UBC,
UBE2I, UBE2L3, UBE2N, UBE2O, UBFD1, UBR5, UBTF, UCHL5, UHMK1, UNC50, UNK, UPF1, UPF2, UPF3A, UPF3B, URB1, USO1, USP10, USP17L24, USP36, UTP11, UTP14A, UTP15, UTP18, UTP20,
UTP23, UTP25, UTP3, UTP4, UTP6, VCP, VIM, VIRMA, VSIG8, WBP11, WBP4, WDR3, WDR33, WDR36, WDR43, WDR46, WDR6, WDR75, WDR82, WEE2-AS1, WHR1, WRAP53, XIRP1, XPO5, XPOT,
XRCC5, XRCC6, XRN1, XRN2, YARS1, YARS2, YBX1, YBX3, YLPM1, YRDC, YTHDC1, YTHDC2, YTHDF1, YTHDF2, YTHDF3, YWHAE, YWHAG, YWHAZ, YY1, ZAR1, ZAR1L, ZBED4, ZBP1, ZBTB48, ZC3H10,
ZC3H11A, ZC3H11B, ZC3H11C, ZC3H11D, ZC3H12A, ZC3H12B, ZC3H12C, ZC3H12D, ZC3H13, ZC3H14, ZC3H15, ZC3H18, ZC3H4, ZC3H6, ZC3H7A, ZC3H7B, ZC3H8, ZC3HAV1, ZCCHC13, ZCCHC17, ZCCHC24, ZCCHC3, ZCCHC7, ZCCHC8, ZCCHC9,
ZCRB1, ZFP36, ZFP36L1, ZFP36L2, ZFR, ZFR2, ZMAT3, ZNF106, ZNF207, ZNF239, ZNF326, ZNF346, ZNF385A, ZNF579, ZNF598, ZNF622, ZNF638, ZNF697, ZNF768, ZNFX1, ZRANB2, ZRSR2, ZRSR2P1, ZYX

Exact source: GO:0003723
